# IL6ST

Organism: Homo sapiens
Source: Harmonizome dataset Pathway Commons Protein-Protein Interactions
Set type: interacting protein
Association: protein-protein associations from low-throughput or high-throughput protein-protein interaction data
Measurement: association by data aggregation

interleukin 6 signal transducer. The protein encoded by this gene is a signal transducer shared by many cytokines, including interleukin 6 (IL6), ciliary neurotrophic factor (CNTF), leukemia inhibitory factor (LIF), and oncostatin M (OSM). This protein functions as a part of the cytokine receptor complex. The activation of this protein is dependent upon the binding of cytokines to their receptors. vIL6, a protein related to IL6 and encoded by the Kaposi sarcoma-associated herpesvirus, can bypass the interleukin 6 receptor (IL6R) and directly activate this protein. Knockout studies in mice suggest that this gene plays a critical role in regulating myocyte apoptosis. Alternatively spliced transcript variants have been described. A related pseudogene has been identified on chromosome 17. [provided by RefSeq, May 2014] (NCBI Entrez Gene Database, 3572)

Genes (59):
AR, CDK9, CMYA5, CNTF, CNTFR, CTF1, ERBB2, ERBB3, FOXO1, GAB1, GAB2, GRB2, HCK, HNF4A, IL11, IL11RA, IL31RA, IL6, IL6R, IRS1, IRS2, JAK1, JAK2, JAK3, LIF,
LIFR, MAP2K1, MAP2K2, MAP2K6, MAPK1, MAPK3, MITF, OSM, OSMR, PIAS1, PIAS3, PIK3CA, PIK3CB, PIK3CG, PIK3R1, PLAUR, PRKCD, PTPN11, PTPN6, PTPRE, SHC1, SLA2, SOCS3, SOS1, SOS2,
STAT1, STAT2, STAT3, STAT4, STAT5A, TLE1, TYK2, UBC, VAV1

Link: http://www.ncbi.nlm.nih.gov/gene/3572
